Organism: Homo sapiens
Source: GeneSigDB
Tissue: Head and Neck Cancer
Study organism: Human
Platform: affy_U133Plus2
Source paper: PMID 16912175, SuppTable3a1

Genes (300):
BUB1B, SMC1A, EFNB2, ACER3, DOCK4, CTD-2314B22.3, FN1, CLASP1, RBBP8, TDG, IKBIP, HERC2P9, CENPF, HNRNPA2B1, NEDD1, RRM2, ATP11C, ANKRD22, KIF11, FZD7, SRSF10, PIWIL4, COL8A1, SUMF2, DPY19L1,
IFNG, ITGAV, ZNF267, SOX4, GAD1, RP11-350F4.2, FIGNL1, IDH1, STAR, FASTKD1, GMNN, PMAIP1, ZBED3, U2SURP, MCM4, ANKRD46, NID1, ARL6IP6, STAT1, VASH2, CXCL9, NDC1, PLA2G7, ATAD2, CDK1,
GART, TWSG1, MTR, SLC25A40, TNFAIP6, HELLS, HNRNPLL, ZGRF1, NFKBIA, NDE1, ZNF286A, NUSAP1, DDX60, AGO2, KITLG, GINS1, RCN2, GALNT11, SGO2, RAP2B, RAD51AP1, PRC1, GBP1, CAPRIN1, MINPP1,
ASAP1, ERAP1, INPP4A, TIA1, ECT2, RBBP9, NEMP1, RAN, SOCS1, CTSC, QDPR, TNFRSF9, G3BP1, ATL2, TMPO, SLC39A6, DLGAP5, ADAMTS2, MAD2L1, ERI1, EZH2, TMEM200A, TMEM38B, PCNA, PTGS2,
CHI3L1, RP11-551L14.1, CD200, TTK, GORAB, RP11-792D21.2, ZWINT, MELK, XAF1, NFE2L3, CD14, ADAM23, CKAP4, COL15A1, VCAN, VEZT, DNA2, TYMS, SSX2IP, ANLN, FERMT1, RRM1, KCNMA1, CENPU, CENPE,
ZNF92, GZMA, POSTN, BRIP1, PATL1, SPARC, NFYB, RFC3, DUT, DTL, CALD1, TIGAR, PRKDC, KIF23, AL603926.1, ROBO1, COL4A1, GNLY, GATA6, PHF20L1, FBN1, ARNT2, CHEK1, SULF1, FCGR1A,
C6orf141, DLEU2, UHRF1, NUP58, SLC39A14, RBFOX2, ZNF367, CDH11, MBTD1, CCL2, TOP2A, DIAPH3, PARPBP, ARHGAP8, ZNF195, INHBA, CBX3, GZMB, CHN1, PAPSS2, PCLAF, IQGAP3, NUF2, CDCA7, HAUS6,
LAMB1, COL1A2, MASTL, KLHL5, KIF15, PGAP1, FANCL, BST2, TFEC, HAVCR2, COL1A1, CXCL11, CCNF, HIVEP1, HMGB2, CEP135, DSCC1, FCGR2C, CPAP, AKT3, ESCO2, SOCS5, APOC1, IGSF6, WDR91,
NAP1L1, CXCL10, ADH5, CENPK, FGF2, IFIH1, ADAM22, VANGL2, PKP4, DEPDC1B, UNG, MTF2, GLS, OTUD6B, VRK2, CRLF3, FKBP5, POGLUT1, SLC44A1, LAMC1, THY1, ZNF260, COL5A2, XPO1, FAS,
COL3A1, MCMBP, RASSF4, COL4A2, CCNA2, SCML1, IL15, RIF1, TFRC, HOXC6, DRAM1, FCGR3B, GZMH, ZBTB35, RCN1, DOCK7, ANKRD29, ASCC3, C11orf96, TM7SF3, SMC4, CDC7, IPO5, PM20D2, COL27A1,
NBN, RACGAP1, MCM8, WDHD1, FANCI, RP11-546D6.2, CSAG2, COL5A1, POLE2, DBF4, FLVCR1, E2F3, MANEA, DPYSL2, ZNF180, GJA1, PMS1, KNL1, ERICH1, TTF2, PRNP, ERO1B, SYNPO2, ANGPT2, NPL,
QSER1, ACTA2, TNFRSF10B, ID2, PBK, NCAPG, EIF5A2, ZNRF3, SFXN1, OSBPL1A, RBMX, FMNL2, NPNT, AC024270.1, EMILIN2, CEP55, SOCS2, NDC80, SRSF3, PLAU, CASK, CD274, B4GALT6, GOLGA1, CCNE2

Signature: HeadandNeck_Sengupta06_403genes
Supplementary Table 3a: Genes whose expression is upregulated in tumors
